# digit connective tissue

Organism: Mus musculus
Source: Alliance of Genome Resources curated wild-type expression
Aspect: anatomical structure

Genes expressed here (1):
- Plec (plectin): (TS27, immunohistochemistry) PMID:38928066

Identifier: EMAPA:37290
Parent terms: is a limb connective tissue; part of limb digit
